Organism: Homo sapiens
Source: miEAA, GO Annotations indirect mature

microRNAs (79):
- hsa-miR-106b-5p
- hsa-miR-1203
- hsa-miR-1229-5p
- hsa-miR-1261
- hsa-miR-128-3p
- hsa-miR-1343-5p
- hsa-miR-15b-5p
- hsa-miR-17-5p
- hsa-miR-1827
- hsa-miR-197-5p
- hsa-miR-203b-3p
- hsa-miR-20a-5p
- hsa-miR-20b-5p
- hsa-miR-21-5p
- hsa-miR-216a-3p
- hsa-miR-219b-3p
- hsa-miR-24-3p
- hsa-miR-25-5p
- hsa-miR-27a-3p
- hsa-miR-27b-3p
- hsa-miR-299-3p
- hsa-miR-302f
- hsa-miR-31-5p
- hsa-miR-3123
- hsa-miR-3132
- hsa-miR-3140-5p
- hsa-miR-3150a-3p
- hsa-miR-3153
- hsa-miR-3175
- hsa-miR-342-3p
- hsa-miR-3659
- hsa-miR-3681-3p
- hsa-miR-3689d
- hsa-miR-373-3p
- hsa-miR-3925-5p
- hsa-miR-3976
- hsa-miR-4311
- hsa-miR-4451
- hsa-miR-4649-3p
- hsa-miR-4658
- hsa-miR-4667-5p
- hsa-miR-4668-5p
- hsa-miR-4669
- hsa-miR-4700-5p
- hsa-miR-4722-5p
- hsa-miR-4731-5p
- hsa-miR-4768-3p
- hsa-miR-493-3p
- hsa-miR-499a-3p
- hsa-miR-499b-3p
- hsa-miR-513a-5p
- hsa-miR-5191
- hsa-miR-519d-3p
- hsa-miR-5589-5p
- hsa-miR-5680
- hsa-miR-570-3p
- hsa-miR-574-5p
- hsa-miR-590-3p
- hsa-miR-605-3p
- hsa-miR-658
- hsa-miR-6733-5p
- hsa-miR-6739-5p
- hsa-miR-6748-5p
- hsa-miR-6759-5p
- hsa-miR-6763-5p
- hsa-miR-6770-5p
- hsa-miR-6790-5p
- hsa-miR-6793-5p
- hsa-miR-6808-5p
- hsa-miR-6825-5p
- hsa-miR-6851-5p
- hsa-miR-6893-5p
- hsa-miR-7-5p
- hsa-miR-708-5p
- hsa-miR-7158-3p
- hsa-miR-8089
- hsa-miR-93-5p
- hsa-miR-939-5p
- hsa-miR-940

microRNA set: retromer, cargo-selective complex (GO:0030906)
